nutritional deficiency disease
Saccharomyces cerevisiae S288C, Alliance of Genome Resources disease annotations

A nutrition disease that is characterized by deficiency of a nutritional element, such as a vitamin, mineral, carbohydrate, protein, fat, or general energy content.

Identifier: DOID:5113
Synonyms: deficiency disease; deficiency diseases
Parent terms: is a Malnutrition
Child terms with annotated genes: primary hypomagnesemia (4); iron deficiency anemia (9); protein-energy malnutrition (2); Avitaminosis (18); Protein Deficiency (2)
Evidence codes: IEA electronic annotation

Associated genes (22):
- NSG2 (Nsg2p): marker via orthology, IEA based on Insig2 (Rno)
- QNS1 (glutamine-dependent NAD(+) synthetase): implicated via orthology, IEA based on NADSYN1 (Hsa)
- MET12 (methylenetetrahydrofolate reductase (NAD(P)H) MET12): marker via orthology, IEA based on Mthfr (Rno)
- BI2 (cytochrome b mRNA maturase bI2): marker via orthology, IEA based on Mt-cyb (Rno)
- ARE2 (sterol acyltransferase): marker via orthology, IEA based on Dgat1 (Rno)
- BI4 (intron-encoded RNA maturase bI4): marker via orthology, IEA based on Mt-cyb (Rno)
- HMS1 (Hms1p): marker via orthology, IEA based on Srebf2 (Rno)
- BOR1 (Bor1p): marker via orthology, IEA based on Slc4a1 (Rno)
- SEC18 (AAA family ATPase SEC18): marker via orthology, IEA based on Nsf (Rno)
- SOD1 (superoxide dismutase SOD1): marker via orthology, IEA based on Sod1 (Rno)
- NSG1 (Nsg1p): marker via orthology, IEA based on Insig2 (Rno)
- COB (cytochrome b): marker via orthology, IEA based on Mt-cyb (Rno)
- MHT1 (S-adenosylmethionine-homocysteine S-methyltransferase MHT1): marker via orthology, IEA based on Mtr (Rno)
- AGX1 (alanine--glyoxylate transaminase): marker via orthology, IEA based on Agxt (Rno)
- BI3 (cytochrome b mRNA maturase bI3): marker via orthology, IEA based on Mt-cyb (Rno)
- ARE1 (sterol acyltransferase): marker via orthology, IEA based on Dgat1 (Rno)
- YKE4 (Zn(2+) transporter YKE4): marker via orthology, IEA based on Slc39a13 (Rno)
- HMG2 (hydroxymethylglutaryl-CoA reductase (NADPH) HMG2): marker via orthology, IEA based on Hmgcr (Rno)
- MET13 (methylenetetrahydrofolate reductase (NAD(P)H) MET13): marker via orthology, IEA based on Mthfr (Rno)
- HMG1 (hydroxymethylglutaryl-CoA reductase (NADPH) HMG1): marker via orthology, IEA based on Hmgcr (Rno)
- CYS4 (cystathionine beta-synthase CYS4): marker via orthology, IEA based on Cbs (Rno)
- TYE7 (Tye7p): marker via orthology, IEA based on Srebf2 (Rno)

Further genes annotated to more specific terms (28):
- ALO1 (D-arabinono-1,4-lactone oxidase)
- ALR1 (Mg(2+) transporter ALR1)
- BNA6 (nicotinate-nucleotide diphosphorylase (carboxylating))
- CCC2 (Cu(2+)-transporting P-type ATPase CCC2)
- COF1 (cofilin)
- COX5A (cytochrome c oxidase subunit Va)
- COX5B (cytochrome c oxidase subunit Vb)
- CYS3 (cystathionine gamma-lyase CYS3)
- ESA1 (NuA4 histone acetyltransferase complex catalytic subunit ESA1)
- GEF1 (Gef1p)
- GLR1 (glutathione-disulfide reductase GLR1)
- GTR2 (Gtr2p)
- KAE1 (tRNA N6-adenosine threonylcarbamoyltransferase)
- KEL1 (Kel1p)
- KEL2 (Kel2p)
- MAM3 (Mam3p)
- PHO8 (alkaline phosphatase PHO8)
- SAH1 (adenosylhomocysteinase)
- SMF1 (divalent metal ion transporter SMF1)
- SMF2 (divalent metal ion transporter SMF2)
- SMF3 (putative divalent metal ion transporter SMF3)
- SOD2 (superoxide dismutase SOD2)
- TRE2 (putative zinc metalloprotease)
- TSA1 (thioredoxin peroxidase TSA1)
- TSA2 (thioredoxin peroxidase TSA2)
- VPS70 (putative zinc metalloprotease)
- YJL163C (uncharacterized protein)
- ZWF1 (glucose-6-phosphate dehydrogenase)
